Set: Miliaria
Species: Homo sapiens
Database: Harmonizome dataset DISEASES Text-mining Gene-Disease Association Evidence Scores 2025
Set type: disease
Association: gene-disease associations from automated text-mining of biomedical literature
Measurement: association by text-mining

Genes (30):
- SCNN1G (sodium channel epithelial 1 subunit gamma)
- SCNN1A (sodium channel epithelial 1 subunit alpha)
- SCNN1B (sodium channel epithelial 1 subunit beta)
- DCD (dermcidin)
- OR2B3 (olfactory receptor family 2 subfamily B member 3)
- KRTAP13-1 (keratin associated protein 13-1)
- NR3C2 (nuclear receptor subfamily 3 group C member 2)
- FLG2 (filaggrin 2)
- FLG (filaggrin)
- KLHL3 (kelch like family member 3)
- ATP5PD (ATP synthase peripheral stalk subunit d)
- NDUFA2 (NADH:ubiquinone oxidoreductase subunit A2)
- SCNN1D (sodium channel epithelial 1 subunit delta)
- AQP5 (aquaporin 5)
- NDUFA1 (NADH:ubiquinone oxidoreductase subunit A1)
- IL1A (interleukin 1 alpha)
- IL1RN (interleukin 1 receptor antagonist)
- WNK4 (WNK lysine deficient protein kinase 4)
- ASIC3 (acid sensing ion channel subunit 3)
- SLC12A3 (solute carrier family 12 member 3)
- CFTR (CF transmembrane conductance regulator)
- IL1B (interleukin 1 beta)
- REN (renin)
- H2AC20 (H2A clustered histone 20)
- H2AC18 (H2A clustered histone 18)
- TICAM1 (TIR domain containing adaptor molecule 1)
- NDUFS4 (NADH:ubiquinone oxidoreductase subunit S4)
- CXCL8 (C-X-C motif chemokine ligand 8)
- POMC (proopiomelanocortin)
- SLC71A1 (solute carrier family 71 member 1)
